Organism: Mus musculus
Source: Mouse Genome Informatics, Mammalian Phenotype annotations of single-gene genotypes

Genes whose perturbation gives this phenotype (72):
- anx (anorexia): anx/anx PMID:6595305; anx/anx
- Fcer2a (Fc receptor, IgE, low affinity II, alpha polypeptide): Fcer2a<tm1Max>/Fcer2a<tm1Max> PMID:23423996
- Prlr (prolactin receptor): Prlr<tm1Cnp>/Prlr<tm1Cnp> PMID:16166330
- Pnpla8 (patatin-like phospholipase domain containing 8): Pnpla8<tm1Rigr>/Pnpla8<tm1Rigr> PMID:17923475
- Impact (impact, RWD domain protein): Impact<tm1.1Casb>/Impact<tm1.1Casb> PMID:31166980
- Pnpla7 (patatin-like phospholipase domain containing 7): Pnpla7<tm1.2Murm>/Pnpla7<tm1.2Murm> PMID:36719796
- Ptma (prothymosin alpha): Ptma<tm1.1Got>/Ptma<+> PMID:28122138
- Mlxipl (MLX interacting protein-like): Mlxipl<tm1Kuy>/Mlxipl<tm1Kuy> PMID:15118080; Mlxipl<tm1Kuy>/Mlxipl<tm1Kuy> PMID:29669261
- Ghrl (ghrelin): Ghrl<tm1Rgs>/Ghrl<tm1Rgs> PMID:19666521
- Slc6a2 (solute carrier family 6 (neurotransmitter transporter, noradrenalin), member 2): Slc6a2<tm1Mca>/Slc6a2<tm1Mca> PMID:10769386
- Grk5 (G protein-coupled receptor kinase 5): Grk5<tm1Rjl>/Grk5<tm1Rjl> PMID:10624964
- Idua (iduronidase, alpha-L): Idua<tm1Efn>/Idua<tm1Efn> PMID:15979918
- Ffar3 (free fatty acid receptor 3): Ffar3<tm1Gzt>/Ffar3<tm1Gzt> PMID:21518883
- Stx11 (syntaxin 11): Stx11<tm1.2Ics>/Stx11<tm1.2Ics> PMID:23160464
- Faah (fatty acid amide hydrolase): Faah<tm1Crv>/Faah<tm1Crv> PMID:16448676; Faah<tm1Crv>/Faah<tm1Crv> PMID:11470906
- Clic5 (chloride intracellular channel 5): Clic5<jbg>/Clic5<jbg> PMID:20357015
- Ndufs4 (NADH:ubiquinone oxidoreductase core subunit S4): Ndufs4<tm1.1Rpa>/Ndufs4<tm1.1Rpa> PMID:18396137; Ndufs4<tm1.1Rpa>/Ndufs4<tm1.1Rpa> PMID:20534480; Ndufs4<tm1.1Rpa>/Ndufs4<tm1.1Rpa> PMID:22653057
- Caskin1 (CASK interacting protein 1): Caskin1<tm1.1Tayk>/Caskin1<tm1.1Tayk> PMID:30359304
- Vamp7 (vesicle-associated membrane protein 7): Vamp7<tm1.1Ics>/Y PMID:22323709
- Ces1c (carboxylesterase 1C): Ces1c<tm1.1Loc>/Ces1c<tm1.1Loc>
- Chrm3 (cholinergic receptor, muscarinic 3, cardiac): Chrm3<tm1Jwe>/Chrm3<tm1Jwe> PMID:11242080
- Prokr2 (prokineticin receptor 2): Prokr2<tm1Brd>/Prokr2<tm1Brd> PMID:17202262
- Mpzl3 (myelin protein zero-like 3): Mpzl3<tm1Tacz>/Mpzl3<tm1Tacz> PMID:23715724
- Ghr (growth hormone receptor): Ghr<tm1Jjk>/Ghr<tm1Jjk> PMID:11395925
- Flnc (filamin C, gamma): Flnc<em1(IMPC)Bay>/Flnc<+>
- Rrp1 (ribosomal RNA processing 1): Rrp1<em1(IMPC)Bay>/Rrp1<+>
- Ncoa3 (nuclear receptor coactivator 3): Ncoa3<tm1.1Bwo>/Ncoa3<tm1.1Bwo> PMID:20534466
- Kl (klotho): Kl<kl>/Kl<kl> PMID:11095966
- Alox8 (arachidonate 8-lipoxygenase): Alox8<tm1a(KOMP)Wtsi>/Alox8<tm1a(KOMP)Wtsi> PMID:31013822
- Ckap5 (cytoskeleton associated protein 5): Ckap5<tm2b(EUCOMM)Hmgu>/Ckap5<+>
- Slc18a2 (solute carrier family 18 (vesicular monoamine), member 2): Slc18a2<tm1Mca>/Slc18a2<tm1Mca> PMID:9427251
- Scg5 (secretogranin V): Scg5<tm1Led>/Scg5<tm1Led> PMID:12021197
- 1700016H13Rik (RIKEN cDNA 1700016H13 gene): 1700016H13Rik<em1(IMPC)Bay>/1700016H13Rik<em1(IMPC)Bay>
- Atox1 (antioxidant 1 copper chaperone): Atox1<Gt(IRESBetageo)3Pgr>/Atox1<Gt(IRESBetageo)3Pgr> PMID:11391006
- Prokr1 (prokineticin receptor 1): Prokr1<tm1Lex>/Prokr1<tm1Lex> PMID:16793879
- Prf1 (perforin 1 (pore forming protein)): Prf1<tm1Sdz>/Prf1<tm1Sdz> PMID:23160464
- Nos3 (nitric oxide synthase 3, endothelial cell): Nos3<tm1Unc>/Nos3<tm1Unc> PMID:16886062
- Ntsr1 (neurotensin receptor 1): Ntsr1<tm2Dgen>/Ntsr1<tm2Dgen> PMID:11752130
- Zscan10 (zinc finger and SCAN domain containing 10): Zscan10<Gt(285B6)1.1Cmhd>/Zscan10<Gt(285B6)1.1Cmhd> PMID:25111779
- Plac8 (placenta-specific 8): Plac8<tm1Bhk>/Plac8<tm1Bhk> PMID:21982742
- Cspg4 (chondroitin sulfate proteoglycan 4): Cspg4<tm1Wbst>/Cspg4<tm1Wbst> PMID:22295099
- Lep (leptin): Lep<ob>/Lep<ob> PMID:16469807; Lep<ob>/Lep<ob> PMID:840297; Lep<m1Yst>/Lep<m1Yst> PMID:21151569
- Edn2 (endothelin 2): Edn2<tm1Ywa>/Edn2<tm1Ywa> PMID:23676500
- Chrna4 (cholinergic receptor, nicotinic, alpha polypeptide 4): Chrna4<tm1.1Stit>/Chrna4<tm1.1Stit> PMID:20061993
- Pdyn (prodynorphin): Pdyn<tm1(cre)Czer>/Pdyn<tm1(cre)Czer> PMID:17456788
- Sln (sarcolipin): Sln<tm1Peri>/Sln<tm1Peri> PMID:22961106
- Tlr4 (toll-like receptor 4): Tlr4<Lps-d>/Tlr4<Lps-d> PMID:18802464
- Nlrc3 (NLR family, CARD domain containing 3): Nlrc3<tm1Bhk>/Nlrc3<tm1Bhk> PMID:22863753
- seb (seborrheic dermatitis): seb/seb PMID:7830374
- Hspa1b (heat shock protein family A (Hsp70) member 1B): Hspa1b<tm1Clib>/Hspa1b<tm1Clib> PMID:12049720; Hspa1b<tm1Clib>/Hspa1b<tm1Clib> PMID:17671199
- Ighg1 (immunoglobulin heavy constant gamma 1 (G1m marker)): Ighg1<tm1.1Pyu>/Ighg1<+> PMID:23423996; Ighg1<tm1.1Pyu>/Ighg1<tm1.1Pyu> PMID:23423996
- Nr1h4 (nuclear receptor subfamily 1, group H, member 4): Nr1h4<tm1Gonz>/Nr1h4<tm1Gonz> PMID:11030617
- Dusp1 (dual specificity phosphatase 1): Dusp1<tm1Brv>/Dusp1<tm1Brv> PMID:17636038
- N4bp1 (NEDD4 binding protein 1): N4bp1<tm1.2Vmd>/N4bp1<tm1.2Vmd> PMID:32971525
- Pparg (peroxisome proliferator activated receptor gamma): Pparg<tm1Auw>/Pparg<tm1Auw> PMID:14603033
- Gm26330 (predicted gene, 26330): Gm26330<em1Liuq>/Gm26330<em1Liuq> PMID:37329887
- Agpat2 (1-acylglycerol-3-phosphate O-acyltransferase 2): Agpat2<tm1Garg>/Agpat2<tm1Garg> PMID:19187773
- Hilpda (hypoxia inducible lipid droplet associated): Hilpda<tm1Xen>/Hilpda<tm1Xen> PMID:28739822
- Lepr (leptin receptor): Lepr<db>/Lepr<db> PMID:15685168; Lepr<db>/Lepr<db> PMID:19582570; Lepr<tm4Mgmj>/Lepr<tm4Mgmj> PMID:20068132
- Thra (thyroid hormone receptor alpha): Thra<tm1Ven>/Thra<tm1Ven> PMID:9430637; Thra<tm1.1Fcas>/Thra<tm1.1Fcas> PMID:21914860
- Ncor2 (nuclear receptor co-repressor 2): Ncor2<tm1Rev>/Ncor2<tm1Rev> PMID:19066220
- Gtf2ird1 (general transcription factor II I repeat domain-containing 1): Gtf2ird1<tm1Hrd>/Gtf2ird1<tm1Hrd> PMID:22198572
- Drd2 (dopamine receptor D2): Drd2<tm1Ebo>/Drd2<tm1Ebo> PMID:7566118
- Fgf21 (fibroblast growth factor 21): Fgf21<tm1Emf>/Fgf21<tm1Emf> PMID:22302939
- Mecp2 (methyl CpG binding protein 2): Mecp2<tm1.1Bird>/Y PMID:28159985; Mecp2<tm1.1Bird>/Mecp2<+> PMID:28159985; Mecp2<tm2Bird>/Y PMID:28159985
- Umod (uromodulin): Umod<urehr4>/Umod<urehr4> PMID:19692485; Umod<urehr4>/Umod<+> PMID:19692485
- Rab27a (RAB27A, member RAS oncogene family): Rab27a<ash>/Rab27a<ash> PMID:23160464
- Oma1 (OMA1 zinc metallopeptidase): Oma1<tm1Otin>/Oma1<tm1Otin> PMID:22433842
- Agtr2 (angiotensin II receptor, type 2): Agtr2<tm1Tin>/Y PMID:7477267
- Cyp1a2 (cytochrome P450, family 1, subfamily a, polypeptide 2): Cyp1a2<tm1Gonz>/Cyp1a2<tm1Gonz> PMID:7761462
- Tk2 (thymidine kinase 2, mitochondrial): Tk2<tm1Anka>/Tk2<tm1Anka> PMID:18434326
- Ache (acetylcholinesterase): Ache<tm1.1Hssh>/Ache<tm1.1Hssh> PMID:17038428; Ache<tm1.1Pata>/Ache<tm1.1Pata> PMID:18977317; Ache<tm4Pata>/Ache<tm4Pata> PMID:18977317

Further genes annotated to more specific terms (18):
- Angptl6 (angiopoietin-like 6)
- C2cd5 (C2 calcium-dependent domain containing 5)
- Cav1 (caveolin 1, caveolae protein)
- Dgat2 (diacylglycerol O-acyltransferase 2)
- Gadd45g (growth arrest and DNA-damage-inducible 45 gamma)
- Hrh3 (histamine receptor H3)
- Kcnab2 (potassium voltage-gated channel, shaker-related subfamily, beta member 2)
- Letmd1 (LETM1 domain containing 1)
- Lmna (lamin A)
- Nhlh2 (nescient helix loop helix 2)
- Opa3 (optic atrophy 3)
- Opn3 (opsin 3)
- Prkg1 (protein kinase, cGMP-dependent, type I)
- Prkn (parkin RBR E3 ubiquitin protein ligase)
- Prlh (prolactin releasing hormone)
- Pth2r (parathyroid hormone 2 receptor)
- Sod2 (superoxide dismutase 2, mitochondrial)
- Stat6 (signal transducer and activator of transcription 6)

Phenotype: decreased body temperature
less than the level of heat natural to a living being
Identifier: MP:0005534
Synonyms: hypothermia; reduced body temperature
Parent terms: is a abnormal body temperature
Child terms with annotated genes: decreased core body temperature (16); decreased body surface temperature (5)
